spermatogenic failure 81
Rattus norvegicus, Alliance of Genome Resources disease annotations

A spermatogenic failure characterized by oligoasthenoteratozoospermia with acrosomal hypoplasia and detachment of the acrosome from the sperm head that has material basis in homozygous or compound heterozygous mutation in the TEKT3 gene on chromosome 17p12.

Identifier: DOID:0070580
Synonyms: SPGF81
Parent terms: is a autosomal recessive disease; is a spermatogenic failure
Evidence codes: IEA electronic annotation

Associated genes (1):
- Tekt3 (tektin 3): implicated via orthology, IEA based on TEKT3 (Hsa)
